GO term: IkappaB kinase activity
Species: Sus scrofa
Database: Gene Ontology annotations
Description: Catalysis of the reaction: ATP + IkappaB protein = ADP + IkappaB phosphoprotein.
Identifier: GO:0008384
Parent terms: is a protein serine/threonine kinase activity
Aspect: molecular function
Evidence codes: IBA biological aspect of ancestor; IEA electronic annotation

Genes annotated directly (3):
- CHUK (component of inhibitor of nuclear factor kappa B kinase complex): contributes to, IBA | enables, IEA
- IKBKB (inhibitor of nuclear factor kappa B kinase subunit beta): contributes to, IBA | enables, IEA
- IKBKE (inhibitor of nuclear factor kappa B kinase subunit epsilon): enables, IEA
